Gene list: RPL35
Species: Homo sapiens
Database: Harmonizome dataset Pathway Commons Protein-Protein Interactions
Description: ribosomal protein L35. Ribosomes, the organelles that catalyze protein synthesis, consist of a small 40S subunit and a large 60S subunit. Together these subunits are composed of 4 RNA species and approximately 80 structurally distinct proteins. This gene encodes a ribosomal protein that is a component of the 60S subunit. The protein belongs to the L29P family of ribosomal proteins. It is located in the cytoplasm. As is typical for genes encoding ribosomal proteins, there are multiple processed pseudogenes of this gene dispersed through the genome. [provided by RefSeq, Jul 2008] (NCBI Entrez Gene Database, 11224)
Link: http://www.ncbi.nlm.nih.gov/gene/11224
Set type: interacting protein
Association: protein-protein associations from low-throughput or high-throughput protein-protein interaction data
Measurement: association by data aggregation

Genes (1714):
A1CF AARS1 ABCE1 ABCF1 ABHD12 ABT1 ACACA ACAT1 ACLY ACO2 ACOT13 ACOT8 ACOT9 ACP1 ACSM3 ACTA2 ACTB ACTBL2 ACTC1 ACTG2 ACTN2 ACTN4 ACTR2 ACTR3 ADAMTSL4
ADAR ADD1 ADD3 ADH4 AFDN AFG3L2 AGBL1 AGFG1 AGK AGO1 AGO2 AGO3 AGO4 AHNAK AIFM1 AIMP1 AIMP2 AK2 AKAP1 AKAP8 AKR1C1 AKR7A2 ALDH18A1 ALDH1B1 ALDOA
ALG1 ALKBH2 ALKBH5 ALYREF ANKHD1 ANKRD17 ANP32B ANXA1 ANXA2 AP2A1 AP2A2 AP2B1 AP2M1 AP2S1 AP3B2 APEX1 API5 APOBEC3C APOE APRT APTX AQR ARAP1 ARCN1 ARF1
ARF4 ARF5 ARF6 ARHGAP17 ARHGAP21 ARHGEF1 ARHGEF11 ARHGEF12 ARHGEF2 ARHGEF6 ARID3A ARID3B ARL2 ARL8A ARPC3 ARPC4 ARRB1 ARRB2 ASCC2 ASCC3 ASF1A ASF1B ASPH ATAD3A ATAD3B
ATF2 ATIC ATP1A1 ATP1B3 ATP2A2 ATP5F1A ATP5F1B ATP5F1C ATP5F1D ATP5ME ATP5MF ATP5MG ATP5MK ATP5PB ATP5PD ATP5PF ATP5PO ATP6V1B2 ATXN10 ATXN2L AUH AUP1 AURKB BAG2 BAG6
BANF1 BAX BCAP31 BCAS2 BCLAF1 BLVRB BMP2K BMS1 BOLA2 BRIX1 BROX BSG BSN BUB3 BUD23 BUD31 BYSL BZW1 BZW2 C19orf53 C1QBP C3 C8orf33 CACYBP CAD
CALD1 CALM1 CALR CAMK2D CAMK2G CAMSAP3 CAND1 CANX CAP1 CAPN1 CAPNS1 CAPRIN1 CAPZA1 CAPZB CAVIN1 CAVIN3 CBFB CBL CBX3 CCAR1 CCDC124 CCDC47 CCDC59 CCDC85C CCDC86
CCDC88C CCT2 CCT3 CCT4 CCT5 CCT6A CCT7 CCT8 CD2AP CD81 CDC42 CDC42BPB CDC5L CDH1 CDIPT CDK1 CDK13 CDK2 CDK2AP1 CDK3 CDK4 CDK7 CDKN1A CDKN2AIP CELF1
CELF2 CENPF CENPV CEP250 CEPT1 CFAP410 CFL1 CGGBP1 CHCHD1 CHCHD3 CHCHD6 CHD3 CHD4 CHERP CHLSN CHMP2A CHMP4B CHP1 CHTF18 CHUK CIRBP CKAP4 CKAP5 CKB CLIC1
CLIC2 CLIC5 CLNS1A CLPB CLPP CLPX CLTA CLTB CLTC CMAS CMSS1 CMYA5 CNBP CNN2 CNOT1 CNP COA5 COASY COBLL1 COL17A1 COLGALT1 COMT COPA COPB1 COPE
COPS5 CORO1B CORO1C COX17 COX4I1 COX5A COX6C COXFA4 CPNE1 CPSF1 CPSF2 CPSF3 CPSF6 CPSF7 CPT1A CPT2 CRCP CRKL CRYBG1 CRYZ CSDE1 CSE1L CSN2 CSNK1A1 CSNK1A1L
CSNK2A1 CSNK2B CSTF1 CSTF2 CSTF3 CTCF CTNNA1 CTNND1 CTSD CTSH CUL1 CUL3 CUL4B CUL5 CWF19L1 CWF19L2 CYB5B CYB5R3 CYCS DAB2 DAD1 DAP3 DARS1 DARS2 DAZAP1
DBN1 DBR1 DBT DCXR DDB1 DDB2 DDOST DDRGK1 DDX1 DDX17 DDX18 DDX21 DDX23 DDX27 DDX28 DDX39A DDX39B DDX3X DDX3Y DDX42 DDX46 DDX47 DDX5 DDX50 DDX54
DDX55 DDX56 DDX6 DECR1 DECR2 DGKE DGKZ DHCR24 DHCR7 DHRS2 DHRS7 DHRS7B DHX15 DHX16 DHX30 DHX36 DHX37 DHX38 DHX8 DHX9 DIAPH1 DICER1 DIMT1 DIS3 DIS3L2
DKC1 DLD DLST DLX4 DNAH1 DNAJA1 DNAJA2 DNAJA4 DNAJB1 DNAJB11 DNAJC11 DNAJC13 DNAJC7 DNAJC9 DNM2 DNMT1 DPM1 DPY30 DR1 DRAP1 DRG1 DTYMK DUS3L DYNC1H1 DYNC2H1
EBNA1BP2 ECPAS EDC4 EEF1A1 EEF1A1P5 EEF1A2 EEF1B2 EEF1D EEF1E1 EEF1G EEF2 EFTUD2 EHHADH EIF1AX EIF1B EIF2AK2 EIF2AK4 EIF2B4 EIF2S1 EIF2S2 EIF2S3 EIF3A EIF3B EIF3C EIF3CL
EIF3D EIF3E EIF3F EIF3G EIF3H EIF3I EIF3K EIF3L EIF3M EIF4A1 EIF4A3 EIF4B EIF4E EIF4G1 EIF4G2 EIF4H EIF5 EIF5B EIF6 ELAVL1 ELF1 ELOB ELOC EMD EMG1
EML4 ENO1 EPB41 EPB41L1 EPB41L2 EPB41L3 EPB41L5 EPHX1 EPN1 EPRS1 EPS15 EPS15L1 ERH ERI1 ERLIN1 ERLIN2 ESD ESF1 ESRP2 ESYT1 ESYT2 ETF1 EWSR1 EXOSC1 EXOSC10
EXOSC2 EXOSC3 EXOSC4 EXOSC5 EXOSC6 EXOSC7 EXOSC9 FAM120A FAM162A FAM186B FANCD2 FANCI FAR1 FARP1 FARSB FASN FASTKD2 FAU FBL FBXL13 FCF1 FDFT1 FEN1 FERMT3 FGFBP1
FHOD1 FIP1L1 FKBP4 FKBP8 FLG2 FLNA FLNB FLNC FLOT1 FLOT2 FMR1 FN1 FOXK1 FOXK2 FSCN1 FUBP1 FUBP3 FUS FXR1 FXR2 G3BP1 G3BP2 G6PD GALE GALK1
GANAB GAPDH GAR1 GART GCN1 GDF15 GDI2 GEMIN2 GEMIN4 GEMIN5 GFAP GID8 GIGYF1 GLRX3 GLUD1 GMPS GNAI3 GNB1 GNB1L GNB3 GNL2 GNL3 GOLGA7 GP1BB GPATCH4
GPKOW GRB2 GRB7 GRPEL1 GRSF1 GRWD1 GSN GSTK1 GSTO1 GSTP1 GTF2B GTF2E1 GTF2E2 GTF2I GTF3C1 GTF3C2 GTF3C3 GTF3C4 GTF3C5 GTPBP1 GTPBP10 GTPBP4 GUF1 GVINP1 H1-0
H1-1 H1-10 H1-2 H1-3 H1-4 H1-5 H2AC1 H2AC12 H2AC13 H2AC14 H2AC19 H2AC20 H2AC21 H2AC25 H2AC4 H2AC6 H2AC7 H2AJ H2AX H2AZ2 H2BC1 H2BC11 H2BC12 H2BC12L H2BC13
H2BC14 H2BC15 H2BC17 H2BC18 H2BC21 H2BC26 H2BC3 H2BC5 H2BC7 H2BC9 H3-3A H3-4 H3C15 H3C2 H4C6 HACD3 HADHA HADHB HARS1 HARS2 HBA2 HBE1 HBG1 HBG2 HBZ
HDAC1 HDAC2 HDGF HDLBP HEATR1 HERC5 HEXIM1 HEXIM2 HIP1 HIP1R HK2 HKDC1 HM13 HMGA1 HMGA2 HMGB1 HMGB2 HMGB3 HNF1A HNF4A HNRNPA0 HNRNPA1 HNRNPA2B1 HNRNPA3 HNRNPAB
HNRNPC HNRNPD HNRNPDL HNRNPF HNRNPH1 HNRNPH2 HNRNPH3 HNRNPK HNRNPL HNRNPLL HNRNPM HNRNPR HNRNPU HNRNPUL1 HNRNPUL2 HP1BP3 HPSE HRNR HS2ST1 HSCB HSD17B10 HSD17B12 HSD17B4 HSD17B8 HSDL2
HSP90AA1 HSP90AB1 HSPA1B HSPA1L HSPA5 HSPA6 HSPA7 HSPA8 HSPA9 HSPB1 HSPBP1 HSPD1 HSPE1 HSPG2 HTATSF1 IARS1 ICAM1 IDI1 IFI16 IGF2BP1 IGF2BP2 IGF2BP3 IGF2R IGHG1 IGSF8
IK ILF2 ILF3 ILK IMMT IMP3 IMPDH2 INPPL1 INTS10 INTS13 INTS14 INTS15 INTS3 IPO4 IPO5 IPO7 IPO8 IQGAP1 IRAK1 IRS4 ISG20L2 IST1 ISY1 ITGA4 ITGA5
ITGAV ITGB1 ITSN2 JAK1 KANK2 KARS1 KCNAB1 KCNAB2 KCTD12 KHDRBS1 KHSRP KIDINS220 KIF2A KIF2C KIFC1 KLF16 KPNA2 KPNB1 KRR1 KRT1 KRT10 KRT16 KRT18 KRT19 KRT2
KRT31 KRT5 KRT6A KRT8 KRT9 KRTCAP2 LAD1 LAMA5 LAMC3 LAMP1 LARP1 LARP1B LARP4 LARP4B LARS1 LAS1L LASP1 LCP1 LDHA LDHB LEO1 LETM1 LGALS1 LIG3 LIN28B
LIN7C LLGL2 LLPH LMAN1 LMAN2 LMNA LMNB1 LONP1 LRBA LRP11 LRPPRC LRRC47 LRRC59 LSG1 LSM1 LSM12 LSM14A LSM14B LSM2 LSM3 LSM4 LSM6 LSM7 LUC7L LUC7L2
LUC7L3 LYAR LYPLA1 LYPLA2 LYPLAL1 LYZ M6PR MACF1 MACROD1 MACROH2A1 MAD2L1 MAGEB2 MAGT1 MAIP1 MAP1S MAP3K1 MAP3K14 MAP3K7 MAP4 MAP4K4 MAPK1 MAPRE1 MARCKS MARCKSL1 MARK2
MARK3 MARS1 MATR3 MAX MAZ MBNL1 MCCC1 MCCC2 MCF2L MCM2 MCM3 MCM4 MCM5 MCM6 MCM7 MDH2 MDN1 ME2 MED1 MEMO1 METTL1 METTL16 METTL17 MGME1 MGMT
MICU1 MICU2 MIF MLF2 MLLT11 MMS19 MOB1A MOGS MORF4L2 MOV10 MPG MPHOSPH10 MPO MPP1 MRM1 MRPL11 MRPL12 MRPL13 MRPL15 MRPL16 MRPL18 MRPL19 MRPL22 MRPL40 MRPL41
MRPL43 MRPL48 MRPL9 MRPS11 MRPS12 MRPS14 MRPS15 MRPS16 MRPS17 MRPS18B MRPS18C MRPS2 MRPS22 MRPS23 MRPS26 MRPS27 MRPS28 MRPS31 MRPS34 MRPS35 MRPS5 MRPS6 MRPS7 MRPS9 MRTO4
MSH2 MSH3 MSH6 MSI2 MSN MTA2 MTDH MTFMT MTHFD1 MTHFD1L MTREX MYBBP1A MYCBP MYH10 MYH9 MYL12B MYL4 MYL6 MYO18A MYO1C MYOCD NAA15 NAA38 NACA NAP1L1
NAPA NAPG NARS1 NARS2 NAT10 NCAPD3 NCBP1 NDUFA13 NDUFA2 NDUFA5 NDUFA8 NDUFA9 NDUFAF3 NDUFAF4 NDUFS1 NDUFS3 NDUFS7 NDUFV2 NECAP2 NEDD8 NELFA NELFB NELFCD NELFE NFAT5
NFATC2IP NHP2 NIPSNAP1 NME1 NME2 NME4 NMT1 NOA1 NOB1 NOC2L NOC3L NOC4L NOL7 NOLC1 NOM1 NOMO3 NONO NOP10 NOP14 NOP16 NOP2 NOP53 NOP56 NOP58 NOP9
NPLOC4 NPM1 NQO1 NSRP1 NSUN2 NSUN4 NTPCR NUCLEOLIN NUDC NUDT16 NUDT21 NUFIP2 NUP155 NUP188 NUP205 NUP210 NUP214 NUP93 NUSAP1 NXF1 OGDH OLA1 ONECUT1 OSBPL8 P4HB
PA2G4 PABPC1 PABPC3 PABPC4 PABPN1 PAFAH1B2 PAFAH1B3 PAICS PAIP1 PAK1IP1 PAK5 PAN2 PARN PARP1 PARP2 PATL1 PATZ1 PBXIP1 PCBP1 PCBP2 PCBP3 PCCA PCCB PCM1 PCMT1
PCNA PCYOX1 PDAP1 PDCD10 PDCD5 PDCD6 PDCD6IP PDE4D PDF PDHA1 PDHB PDIA6 PDLIM5 PECR PEG10 PEG3 PELP1 PES1 PFDN2 PFKL PFKP PFN1 PGAM5 PGD PGK1
PGRMC1 PGRMC2 PHB1 PHB2 PHF3 PHF5A PHGDH PHKA2 PI4KA PICALM PIK3C2A PIK3R2 PIN1 PINX1 PIP4K2A PKM PKP3 PLCD3 PLEC PLK1 PLOD1 PLOD3 PLRG1 PMVK PNKD
PNKP PNN PNO1 PNP PNPLA6 POLB POLD1 POLD2 POLD3 POLDIP2 POLDIP3 POLG POLG2 POLR1A POLR1C POLR1D POLR1G POLR2A POLR2B POLR2C POLR2D POLR2E POLR2H POLR2I POLR3A
POLR3B POLR3C POLR3D POLR3E POLR3F POLR3H POLRMT POP1 POP4 POP5 POTEE POTEF POU2F1 PPA1 PPIA PPID PPIG PPIH PPIL1 PPIL4 PPM1A PPM1B PPP1CA PPP1CB PPP1CC
PPP1R10 PPP1R12A PPP2CA PPP2CB PPP2R1A PPP2R1B PPP2R5C PPP6C PPT1 PRDX1 PRDX2 PRDX3 PRDX6 PRKAA1 PRKCB PRKCI PRKDC PRKRA PRMT1 PRMT5 PRP4K PRPF19 PRPF3 PRPF31 PRPF4
PRPF6 PRPF8 PRPS2 PRPSAP1 PRRC2A PRRC2C PSIP1 PSMA1 PSMA2 PSMA3 PSMA4 PSMA5 PSMA6 PSMA7 PSMB1 PSMB2 PSMB3 PSMB5 PSMB6 PSMC5 PSMC6 PSMD11 PSMD12 PSMD13 PSMD2
PSMD3 PSMD6 PSMD9 PSME3 PSMG1 PSMG2 PSPC1 PSTPIP1 PTBP1 PTBP3 PTCD1 PTCD3 PTGES3 PTPN11 PTPN23 PTRH1 PTRH2 PTS PUF60 PUM1 PUM3 PUS1 PUS7 PUS7L PWP2
PYCR1 PYCR2 PYCR3 QARS QKI QPCTL RAB10 RAB11A RAB11B RAB11FIP5 RAB14 RAB1B RAB21 RAB35 RAB5C RAB6A RAB7A RAC1 RAC2 RACK1 RAD23A RAE1 RALY RAMAC RAN
RANBP1 RANBP2 RANBP9 RANGAP1 RAP1B RAP2B RARS1 RARS2 RASAL3 RAVER1 RBBP4 RBM10 RBM12 RBM14 RBM15 RBM17 RBM19 RBM22 RBM26 RBM27 RBM3 RBM39 RBM4 RBM42 RBMX
RCC1 RCC2 RCN2 RECQL REPIN1 RFC1 RFC2 RFC3 RFC4 RFC5 RFT1 RNASEH1 RNF149 RNH1 RNMT RPA1 RPA2 RPA3 RPL10 RPL10A RPL10L RPL11 RPL12 RPL13 RPL13A
RPL13AP3 RPL14 RPL15 RPL17 RPL18 RPL18A RPL19 RPL21 RPL22 RPL23 RPL23A RPL24 RPL26 RPL26L1 RPL27 RPL27A RPL28 RPL29 RPL3 RPL30 RPL31 RPL32 RPL34 RPL35A RPL36
RPL36A RPL36AL RPL37 RPL37A RPL38 RPL4 RPL5 RPL6 RPL7 RPL7A RPL8 RPLP0 RPLP1 RPLP2 RPN1 RPN2 RPP30 RPP38 RPS10 RPS10P5 RPS11 RPS12 RPS13 RPS14 RPS15
RPS15A RPS16 RPS17 RPS18 RPS19 RPS19BP1 RPS2 RPS20 RPS21 RPS23 RPS24 RPS25 RPS26 RPS27 RPS27L RPS28 RPS29 RPS3 RPS3A RPS4X RPS4Y1 RPS4Y2 RPS5 RPS6 RPS7
RPS8 RPS9 RPSA RPUSD2 RPUSD3 RRP12 RRP1B RRS1 RSL1D1 RSU1 RTCA RTCB RTRAF RUVBL1 RUVBL2 RXRB S100A10 S100A7 S100A8 S100A9 SACM1L SAFB2 SAG SAR1A SAR1B
SARS1 SART1 SART3 SATB1 SCAF11 SCAF4 SCAMP3 SCAP SCO2 SCRIB SCYL2 SDAD1 SDCBP SDF4 SDHA SDHB SEC11A SEC11C SEC22B SEC23B SEC24C SEC31A SEC31B SEC61A1 SEC61B
SEPTIN11 SEPTIN2 SEPTIN7 SEPTIN9 SERBP1 SET SF1 SF3A1 SF3A2 SF3A3 SF3B1 SF3B2 SF3B3 SF3B4 SF3B5 SFPQ SFXN1 SGPL1 SGSM3 SHMT2 SIPA1 SKP1 SLC16A1 SLC1A3 SLC1A5
SLC25A1 SLC25A10 SLC25A11 SLC25A12 SLC25A13 SLC25A18 SLC25A22 SLC25A3 SLC25A4 SLC25A5 SLC25A6 SLC27A2 SLC2A1 SLC37A4 SLC3A2 SLC4A5 SLIRP SLTM SLX9 SMAP2 SMARCA4 SMARCA5 SMARCAL1 SMARCC1 SMC3
SMC4 SMCHD1 SMU1 SMURF2 SNAP23 SNAP29 SND1 SNRNP200 SNRNP70 SNRPA SNRPA1 SNRPB SNRPB2 SNRPC SNRPD1 SNRPD2 SNRPD3 SNRPE SNRPF SNU13 SNX3 SOX15 SOX9 SPATS2L SPCS1
SPCS2 SPCS3 SPIN1 SPIN3 SPTAN1 SPTBN1 SPTLC1 SREK1 SRI SRM SRP14 SRP9 SRPK1 SRPK2 SRPRA SRPRB SRRM2 SRRT SRSF1 SRSF10 SRSF11 SRSF2 SRSF3 SRSF4 SRSF5
SRSF6 SRSF7 SRSF9 SSB SSBP1 SSR1 SSR3 SSR4 SSRP1 ST13 STAT1 STAT2 STAT3 STAT5B STAU1 STIP1 STK38 STMN1 STOM STOML2 STON2 STRAP STRBP STUB1 STX4
STXBP3 SUB1 SUCLA2 SUPT16H SUPT4H1 SUPT5H SUPV3L1 SV2A SYCP2 SYK SYMPK SYNCRIP SYNE1 SYNGR1 SYNJ2BP TAB1 TAF15 TAF9 TAGLN2 TALDO1 TARDBP TARS1 TARS2 TBC1D15 TBL2
TCERG1 TCOF1 TCP1 TDP1 TDRD5 TECR TEX10 TFAM TFB2M TFPI TFRC TGM2 THAP11 THBS1 THOC2 THRAP3 THUMPD1 THYN1 TIA1 TIAL1 TIMM10 TIMM23 TIMM50 TJP1 TJP2
TK1 TKT TLN1 TM9SF2 TMED10 TMED2 TMEM109 TMEM205 TMEM214 TMEM33 TMOD3 TMPO TMX1 TNPO1 TNPO2 TNPO3 TNRC6A TNRC6B TNS2 TOE1 TOMM22 TOMM34 TOMM70 TOP1 TOP2A
TOP3A TOX4 TP53 TPI1 TPM3 TPM4 TPR TRA2A TRA2B TRAF6 TRAP1 TRAPPC3 TRIM21 TRIM25 TRIM28 TRIM29 TRIM56 TRMT112 TRMT2A TRMT6 TRMT61A TRMT61B TSLIG2 TSLIG3A TSLIG3B
TSLIG3C TSN TSR1 TTC1 TTC9C TTLL12 TTN TUBA1A TUBA1C TUBA3C TUBA4A TUBB TUBB2A TUBB2B TUBB3 TUBB4A TUBB4B TUBB6 TUFM TXN TYMS U2AF1 U2AF2 U2SURP UBA52
UBAP2L UBB UBC UBE2C UBE2L3 UBE2M UBE2N UBE2NL UBL5 UBR4 UCK2 UFL1 UHRF1 UPF1 UQCRC1 UQCRC2 USP10 USP15 USP39 USP7 UTP14A UTP18 UTP23 UTP3 VAMP3
VAMP8 VAPA VARS1 VARS2 VASP VAT1 VCAM1 VCL VCP VDAC1 VDAC2 VHL VIM VPS26A VPS28 VPS35 VTA1 WDR18 WDR36 WDR5 WDR6 WDR77 WEE1 XAB2 XPA
XPO1 XPO5 XPOT XRCC1 XRCC5 XRCC6 XRN2 YARS1 YARS2 YBX1 YBX3 YES1 YTHDF1 YTHDF2 YTHDF3 YWHAB YWHAE YWHAG YWHAH YWHAQ YWHAZ ZC2HC1A ZC3H11A ZC3H14 ZC3H15
ZC3H4 ZC3HAV1 ZCCHC3 ZCCHC8 ZFP91 ZFR ZMPSTE24 ZNF326 ZNF346 ZNF787 ZNG1F ZRANB2 ZW10 ZYX
